Organism: Homo sapiens
Source: Probes & Drugs

Targets (4):
- OPRD1 (opioid receptor delta 1): cellular pActivity 4.63
- OPRL1 (opioid related nociceptin receptor 1): cellular pActivity 7.08
- OPRM1 (opioid receptor mu 1): cellular pActivity 5.64
- OPRK1 (opioid receptor kappa 1): cellular pActivity 6.3

Compound: PD091319
